TFDP1 (transcription factor Dp-1)
Homo sapiens, ChEA3 tissue library, other lower GI

Content: genes co-expressed with the factor in samples of this tissue

Co-expressed genes (300):
FAM168B, APP, CASC3, SENP3, GNB1, ZC3H7B, TENT4A, ACLY, GPR107, LDB1, FAM120A, LARP1, SEPTIN8, RCC2, ANKRD52, EIF2AK1, UBE2Z, TMEM248, GANAB, DDX42, BCL2L2, HNRNPL, PBX2, CHTF8, ARCN1,
GCN1, TRPC4AP, SEC24C, XPO7, PNMA1, TXNDC5, KMT2D, MAU2, POM121, RBBP7, DIDO1, MBD1, ZNF384, PABPC1, SUN1, EEF2, ERLIN1, TGOLN2, CNOT12, UBE2Q1, ARHGEF11, ERGIC1, MAPRE1, KDELR2, SRCAP,
MAML1, DVL3, ADD1, DCAF12, TSSK5P, QRICH1, CUL4A, DLST, TMEM184B, UBP1, LSM14B, NCSTN, GTPBP2, RAI1, HDGF, HNRNPUL2, ACTG1, OCRL, ATXN2L, ARHGEF7, NDST1, USP22, SH3BP4, OSBP, ZMIZ1,
NEK9, PYGO2, RUSF1, MAST2, NSF, SNX1, SRPRA, PRPF8, SNX19, CALCOCO1, FAM219A, MAT2A, SLC35E2B, COPA, HNRNPUL2-BSCL2, RTL6, ADAR, BRPF3, ABL1, RBM15B, CAP1, NOP9, EXT2, UBR7, VCL,
QSOX2, CAPN2, CTDSP2, DAZAP2, YWHAH, SH3PXD2A, PHF2, PPP2CB, CPSF7, UBQLN2, ZCCHC14, PRRC2B, KDM5C, PRRC2A, CCAR2, ACIN1, PEX5, STT3A, FKBP9, SKI, TSC22D1, LAMP1, NSUN2, SF3A1, PTGFRN,
TFG, PHC1, YTHDF1, RP11-690I21.1, HNRNPA1, RPA1, IARS2, STK35, SCRN1, CS, RHOA, ARHGEF17, DAG1, TBC1D20, TAB2, TCAF1P1, TEX261, DCAF8, DNAAF5, CYTH3, PSD2, TRRAP, MPZL1, MED14, SLC39A7,
SMG7, SAP130, KIRREL1, RP11-958N24.1, CUL1, APH1A, TRAF3, MAP4, EP400, MMP14, EFCAB14, HIBADH, GORASP2, SREBF2, SNRNP200, SH2B2, ABCC1, LASP1, SRSF9, EIF4G1, RP11-45M22.4, EWSR1, AC006449.1, AC006449.2, RAB7A,
BRD1, EIF2B1, USP19, DCAF7, PDIA6, SAP30L, PLCG1, MEIS3P2, SMARCD1, MGAT5, ZNF740, RPL23AP42, PI4KA, EIF4EBP2, NINL, FYCO1, MAPK1, NONO, ADH5, RPRD1B, PCNX3, CNN3, NPIPA1, STAT5B, SNX3,
ASB1, DDX47, CYFIP1, TATDN2, YWHAQ, RP13-685P2.7, RGP1, DHX38, MFN2, SMCR8, CTTN, RP11-677M14.5, MTA2, TTYH3, CREG1, IARS1, COPG1, PTPRS, KDM3B, MKRN1, SPARC, FUBP3, ARF3, RP11-350J20.9, CSNK2A2,
CALML6, NCOA5, MTSS2, COL6A1, CMTR1, POGK, HNRNPF, GABBR1, M6PR, GRB10, ATXN1L, VIM, TAOK2, ISY1-RAB43, HGSNAT, ALDH9A1, PPT1, SRRM2, RAF1, ISCU, KHNYN, PEX19, UBE2CP2, AREL1, RANBP9,
AC138969.4, TM9SF4, PREP, RCOR1, PHC1P1, TPM4, WAC, NOMO1, VAMP3, TRAPPC14, STARD7, SLC41A1, ANKHD1-EIF4EBP3, MYH9, SARAF, CORO1C, HNRNPH2, MLLT1, CRKL, NPTN, JAK1, SLC71A2, PATL1, ADARB1, ARID1A,
ZBED4, MSN, RIPPLY1, WNK1, RPN2, FOXJ3, TAF15, HEG1, BLTP2, ADGRA2, HTATSF1, OR13E1P, POM121C, MDH1, ABCG4, MTCL1, MARF1, KDM1A, UBE4B, ARHGAP35, GSE1, CAMSAP1, TMEM43, IP6K1, AC009336.19
